Curated Gene Ontology annotations of one organism
Evidence codes: EXP inferred from experiment; IDA direct assay; IMP mutant phenotype; IPI physical interaction; ISS sequence or structural similarity; NAS non-traceable author statement; TAS traceable author statement

negative stranded viral RNA replication (biological process, GO:0039689)
- L (RNA-directed RNA polymerase L): involved in, IDA PMID:23093940

symbiont-mediated suppression of host apoptosis (biological process, GO:0033668)
- SH (Small hydrophobic protein): involved in, IMP PMID:17494063

viral life cycle (biological process, GO:0019058)
- P (Phosphoprotein): involved in, IDA PMID:18300250

5'-3' RNA polymerase activity (molecular function, GO:0034062)
- L: enables, EXP PMID:25010481

GTPase activity (molecular function, GO:0003924)
- L: enables, NAS PMID:28104450

identical protein binding (molecular function, GO:0042802)
- F (Fusion glycoprotein F0): enables, IPI with UniProtKB:P03420 PMID:19966279; enables, IPI with UniProtKB:P03420 PMID:20098425; enables, IPI with UniProtKB:P03420 PMID:21586636
- SH: enables, IPI with UniProtKB:P0DOE5 PMID:20471980

monoatomic cation channel activity (molecular function, GO:0005261)
- SH: enables, IDA PMID:18369195

protein binding (molecular function, GO:0005515)
- P: enables, IPI with UniProtKB:P03418 PMID:18300250
- SH (1A) (Small hydrophobic protein): enables, IPI with UniProtKB:P51572 PMID:25854864; enables, IPI with UniProtKB:P37837 PMID:25854864; enables, IPI with UniProtKB:P62277 PMID:25854864
- M2-1 (Protein M2-1): enables, IPI with UniProtKB:P0DOE7 PMID:25556234; enables, IPI with UniProtKB:P0DOE7 PMID:24760890
- G (Major surface glycoprotein G): enables, IPI with UniProtKB:P0DOE5 PMID:18036342
- N (Nucleoprotein): enables, IPI with UniProtKB:O14744 PMID:23892143; enables, IPI with UniProtKB:Q9BQA1 PMID:23892143; enables, IPI with UniProtKB:O14744, UniProtKB:P06748, UniProtKB:P06753, UniProtKB:Q9BQA1 PMID:23892143
- 1B (Non-structural protein 2): enables, IPI with UniProtKB:O95786 PMID:19193793
- M (Matrix protein): enables, IPI with UniProtKB:P0DOE7 PMID:25556234; enables, IPI with UniProtKB:P04545 PMID:25556234; enables, IPI with UniProtKB:P06748 PMID:23892143
- SH: enables, IPI with UniProtKB:P03423 PMID:18036342

extracellular region (cellular component, GO:0005576)
- G: located in, ISS; located in, TAS

host cell Golgi membrane (cellular component, GO:0044178)
- SH: located in, IDA PMID:15105532; located in, IDA PMID:23229815

host cell cytoplasm (cellular component, GO:0030430)
- M2-2 (Protein M2-2): located in, EXP PMID:10466798
- P: located in, EXP PMID:27654298
- 1C (Non-structural protein 1): located in, EXP PMID:22383950
- L: located in, EXP PMID:17703289
- M2-1: located in, EXP PMID:27194388; located in, EXP PMID:29489893; located in, EXP PMID:22675274
- N: located in, EXP PMID:17703289; located in, EXP PMID:32878896
- M: located in, EXP PMID:24672034; located in, EXP PMID:37712706; located in, EXP PMID:29028839

host cell endoplasmic reticulum (cellular component, GO:0044165)
- SH (1A): located in, IMP PMID:25854864

host cell endoplasmic reticulum membrane (cellular component, GO:0044167)
- SH: located in, IDA PMID:15105532; located in, EXP PMID:25854864

host cell mitochondrion (cellular component, GO:0033650)
- 1C: located in, EXP PMID:23877405; located in, EXP PMID:22383950
- 1B: located in, EXP PMID:21795342; located in, EXP PMID:23877405

host cell nucleus (cellular component, GO:0042025)
- 1C: located in, EXP PMID:21795342
- M2-1: located in, EXP PMID:15629770
- M: located in, EXP PMID:12827470; located in, EXP PMID:16171404; located in, EXP PMID:15958665

host cell plasma membrane (cellular component, GO:0020002)
- F: located in, EXP PMID:16160180
- G: located in, EXP PMID:15958665; located in, EXP PMID:28939853
- M: located in, EXP PMID:12350355
- SH: located in, IDA PMID:2649692

plasma membrane (cellular component, GO:0005886)
- F: located in, TAS
- G: located in, TAS
- SH: located in, TAS

viral capsid (cellular component, GO:0019028)
- N: located in, TAS

viral tegument (cellular component, GO:0019033)
- M: located in, TAS

virion membrane (cellular component, GO:0055036)
- F: located in, EXP PMID:23776214; located in, TAS
- G: located in, EXP PMID:15958665; located in, TAS
- SH: located in, TAS

Organism: Human respiratory syncytial virus A2
